mitochondrion autophagosome adaptor activity
Candidozyma auris, Gene Ontology annotations

The binding activity of a molecule that brings together a mitochondrial membrane and an autophagosome membrane during mitophagy.

Identifier: GO:0140580
Synonyms: mitophagy receptor
Parent terms: is a autophagosome-membrane adaptor activity
Aspect: molecular function
Evidence codes: IEA electronic annotation

Genes annotated directly (1):
- B9J08_005037: enables, IEA
